ICK
Homo sapiens, Harmonizome dataset PhosphoSitePlus Substrates of Kinases

intestinal cell (MAK-like) kinase. Eukaryotic protein kinases are enzymes that belong to a very extensive family of proteins which share a conserved catalytic core common with both serine/threonine and tyrosine protein kinases. This gene encodes an intestinal serine/threonine kinase harboring a dual phosphorylation site found in mitogen-activating protein (MAP) kinases. The protein localizes to the intestinal crypt region and is thought to be important in intestinal epithelial cell proliferation and differentiation. Alternative splicing has been observed at this locus and two variants, encoding the same isoform, have been identified. [provided by RefSeq, Jul 2008] (NCBI Entrez Gene Database, 22858)

Link: http://www.ncbi.nlm.nih.gov/gene/22858
Set type: kinase
Association: substrate-kinase associations from low-throughput or high-throughput phosphoproteomics data
Measurement: association by data aggregation

Genes (4):
- BAG6 (BAG cochaperone 6)
- CILK1 (ciliogenesis associated kinase 1)
- KIF3A (kinesin family member 3A)
- RPTOR (regulatory associated protein of MTOR complex 1)
